Organism: Mus musculus
Source: MSigDB 2026.2.Mm, GO molecular function

Members (36):
- Abcd1 (ATP-binding cassette, sub-family D member 1)
- Abcd2 (ATP-binding cassette, sub-family D member 2)
- Abcd3 (ATP-binding cassette, sub-family D member 3)
- Acaa2 (acetyl-CoA acyltransferase 2)
- Acat3 (acetyl-Coenzyme A acetyltransferase 3)
- Acnat1 (acyl-coenzyme A amino acid N-acyltransferase 1)
- Acnat2 (acyl-coenzyme A amino acid N-acyltransferase 2)
- Acot1 (acyl-CoA thioesterase 1)
- Acot10 (acyl-CoA thioesterase 10)
- Acot11 (acyl-CoA thioesterase 11)
- Acot12 (acyl-CoA thioesterase 12)
- Acot13 (acyl-CoA thioesterase 13)
- Acot2 (acyl-CoA thioesterase 2)
- Acot3 (acyl-CoA thioesterase 3)
- Acot4 (acyl-CoA thioesterase 4)
- Acot5 (acyl-CoA thioesterase 5)
- Acot6 (acyl-CoA thioesterase 6)
- Acot7 (acyl-CoA thioesterase 7)
- Acot8 (acyl-CoA thioesterase 8)
- Acot9 (acyl-CoA thioesterase 9)
- Acsbg2 (acyl-CoA synthetase bubblegum family member 2)
- Baat (bile acid-Coenzyme A: amino acid N-acyltransferase)
- Cln5 (ceroid-lipofuscinosis, neuronal 5)
- Clybl (citrate lyase beta like)
- Desi1 (desumoylating isopeptidase 1)
- Desi2 (desumoylating isopeptidase 2)
- Hadha (hydroxyacyl-CoA dehydrogenase trifunctional multienzyme complex subunit alpha)
- Hibch (3-hydroxyisobutyryl-Coenzyme A hydrolase)
- Hnf4a (hepatic nuclear factor 4, alpha)
- Mblac2 (metallo-beta-lactamase domain containing 2)
- Olah (oleoyl-ACP hydrolase)
- Pla2g6 (phospholipase A2, group VI)
- Ppt1 (palmitoyl-protein thioesterase 1)
- Ppt2 (palmitoyl-protein thioesterase 2)
- Them4 (thioesterase superfamily member 4)
- Them5 (thioesterase superfamily member 5)

Gene set: GOMF_ACYL_COA_HYDROLASE_ACTIVITY
acyl-CoA hydrolase activity
Exact source: GO:0016289
